Organism: Nakaseomyces glabratus CBS 138
Source: Gene Ontology annotations
Aspect: molecular function
Evidence codes: IEA electronic annotation

Genes annotated directly (2):
- CAGL0E06138g: enables, IEA
- CAGL0J02970g: enables, IEA

GO term: 3-oxoacyl-[acyl-carrier-protein] synthase activity
Catalysis of the reaction: acyl-[acyl-carrier protein] + malonyl-[acyl-carrier protein] = 3-oxoacyl-[acyl-carrier protein] + CO2 + [acyl-carrier protein].
Identifier: GO:0004315
Synonyms: 3-oxoacyl-[acyl-carrier protein] synthase activity; 3-oxoacyl-ACP synthase activity; ketoacyl-ACP synthase activity
Parent terms: is a acyltransferase activity, transferring groups other than amino-acyl groups
